Organism: Xenopus tropicalis
Source: Gene Ontology annotations
Aspect: cellular component
Evidence codes: IBA biological aspect of ancestor; IEA electronic annotation; ISS sequence or structural similarity

Genes annotated directly (11):
- alg11 (ALG11, alpha-1,2-mannosyltransferase): is active in, ISS; IBA | located in, IEA
- ctdnep1 (CTD nuclear envelope phosphatase 1): located in, ISS
- pgap2 (post-GPI attachment to proteins 2): located in, ISS | is active in, IBA
- slc26a9 (solute carrier family 26 (anion exchanger), member 9): is active in, ISS
- slc30a5 (solute carrier family 30 (zinc transporter), member 5): located in, ISS
- stard3 (StAR related lipid transfer domain containing 3): colocalizes with, IBA
- stard3nl (STARD3 N-terminal like): colocalizes with, IBA
- tmem147 (transmembrane protein 147): is active in, ISS | located in, IEA
- tmem151b (transmembrane protein 151B): located in, ISS
- uxs1 (UDP-glucuronate decarboxylase 1): is active in, ISS | located in, IEA
- vapb (VAMP (vesicle-associated membrane protein)-associated protein B and C): located in, IEA; ISS | is active in, IBA

Genes annotated directly: located in, IEA (438):
cers4 g6pc3 cyp2h2 mboat1 hacl2 sec24b cftr gpaa1 tmem35a cyp2g1l cyp51a1 ptdss2 stx18 ern2 fzd6 gba2 ddost rnf43 cyp2a6.8 cyp4f2 sptssb pomt1 atp10b tmem203 ggcx
stbd1 rnft1 bnip1 rnf170 stt3b camlg tusc3 degs3 dst dhcr24 tmem38b reep5 lrrc8e cyp4b1.4 ergic2 syvn1 plpp3 cyp4v2.2 cyp2a6.2 sec31a sec61b sec23a tmx3 pln spcs1
dipk1b ssr4 pofut4 mrap2 dipk1a dnajc16 LOC100496344 atp2a1 bsg ern1 sez6l rdh10 cyp2a6.4 cyp2c8 atp2a2 mrap rce1 vma12 triqk pigy MGC69353 tmem208 LOC100492603 dipk1c pskh1
ube2j2 lrrc8a tmed9 ihh plpp2 eif2ak3 dhrs7b cyp4b1.3 kcnk16 rsad2 cyb5r3 flrt1 cyp46a1.4 cyp8b1.2 zw10 ptdss1 p4htm vkorc1 cyp21a2 extl2 mboat7 dpagt1 mlec rab2b ktn1
pkd2 srd5a1 XB5863530 creb3l4 LOC100489107 osbpl6 erap1 sec63 sigmar1 cyp4b1.2 atp11a dpm2 tex2 ptgis pomt2 dio2 panx1 vmp1 tmed4 ext1 flvcr2 sec61g atg2b pdcd6 fmo3
gper1 cyp2a6.11 clstn3 duoxa1 cyp2g1 cyp46a1.3 sec22a tmem43 mest cers2 XB5769266 duoxa2 atl2 pomgnt2 card19 gabarapl2 sptssa g6pc1.3 stim1 rheb kdelr2 lpcat4 dlg1 sqle dhh
man1b1 sptlc2 tmx4 cers3 cyp1a1 cyp46a1.2 tap2 LOC100487054 creb3 cyp2r1 sar1b cept1 cyp4v2 alg2 fmo2 plod3 klhl14 sec31b pnpla7 tmx1 sec24c fmo5.2 use1 ric3 LOC101734480
calu cyp2h2.2 tecrl2 fa2h agmo get1 ldaf1 pigx LOC100127860 magt1 g6pc1 ltc4s LOC100489254 LOC105946059 sec16b epm2a mmp23b hsd17b12 rab2a serp2 dio1 stim2 rab5if sec24a tab1
alg3 cers5 bcap29 atp10a pitpnb.2 pofut2 atg2a hsdl1 rnf13 fmo5 dnajc1 ankrd13c sec11c mgst2 pigl atg9a porcn bet1.2 pld1 zfyve27 nsdhl dad1 rhbdf1 cyp2a6.12 tmed7
surf4.2 cyp4b1.5 lpcat3 gpat3 tmed6 sec23b atl1 plod2 cyp2a6.10 ero1a parp16 tmed2 acsl6 taar1 stt3a hhatl cdkal1 psen1 marchf2 cyp3a5 tbxas1 srd5a2 lmbr1l ssr3 serinc1
slc16a13 alg13 cyp3a4.2 rnf26 edem1 LOC116406716 creb3l1 has2 pofut3 cyp2a6.6 dhdds erlin2 retreg3 cyp4f22 selenos spcs2 hm13 degs1 LOC101733882 LOC100487846 insig2 ugt1a1 mospd1 gp25l uchl1
mtor sec16a cyp2a6.3 mgst1 ltc4s.2 pnpla6 zdhhc4 hhat tmed5 cyp39a1 shh extl3 LOC101732347 XB5919979 pigf tmed10l surf4 ephx1 saraf spcs3 mapkap1 sorl1 agpat4 por nat8l
panx3 moxd1 atp11c slc10a7 flrt3 cyp8b1 pigu cers6 vkorc1l1 cyp1d1 emc3 slmap ubiad1 srprb sptlc3 osbpl8 g6pc1.2 cyp4b1.6 cyp2a6.9 bcap31 LOC100489802 tmem98 rpn1 srebf2 panx2
nfe2l1 cyp2a6.7 mfsd2a ankle2 cybc1 ormdl2 atp2a3 tecr eif5a2 tmem129 clstn2 psen2 hsd3b7 zdhhc9 LOC100489408 lrrc8d MGC89174 cyp2a6 srd5a3 fmo1 gucy2d lrrc8c plpp6 cyp2a6.5 rpn2
alg1 sec61a1 sgpl1 LOC116408214 hsd3b1 pgrmc1 alg14 cyp1b1 ptgs1 cyp2a6.13 atp6ap2 amfr rtn2 ssr1 cyp26a1 xbp1 cyp2c8.2 alg10 nox4 alox5ap dipk1bl piga klhl41 bfar lss
serp1 srebf1 mbtps1 rasgrp3 vamp7 emc1 insig1 cyp4b1 arv1 degs2 tmed10 bcl2 pemt lrrc59 tlr3 ube2j1 sar1a selenoi2 becn1 lbr ermp1 atl3 clstn1 usp19 yipf5
reep6 aldh3a2 gucy2c pigs cyp46a1 cyp7b1 ssr2 rnf139 ddrgk1 ext2 sec24d tmem214 pdzd8 atf6 tmed1 cyp7a1 icmt ubxn4 ptgs2 sec11a pgap1 tex2.2 pigw ormdl1 rab21
arl6ip5 hsd17b3 sec22c mboat2 creb3l2 cyp46a1.6 sort1 cyp26b1 cyb5a erg28 rasgrp1 ost4 osbpl3

Genes annotated directly: located in, ISS; IEA (20):
emc6 uba5 tmem39b abcb6 ficd mmgt1 emc10 pld3 pi4k2b emc2 rtn1 pigm emc4 emc7 lmbrd1 lnpk kdelr3 cisd2 slc37a2 kdelr1

Genes annotated directly: located in, IEA | is active in, IBA (134):
alg12 alg5 alg6 alg8 alg9 atp13a1 awat1 bscl2 canx clgn derl1 derl2 dgat1 dgat2l6 dhcr7 dnajb12 dnajb14 dnajc18 dolk dolpp1 dpm3 elovl1 elovl2 elovl3 elovl4
elovl5 elovl6 elovl7 ergic1 ergic3 erlin1 ero1b esyt1 esyt2 esyt3 fdft1 fitm1 fitm2 gosr2 gramd1a gramd1b gramd1c hacd1 hacd2 hacd3 hacd4 hmgcr hpd hpd-like.2 hsd11b1
hsd17b7 itpr1 itpr2 itpr3 jagn1 jph1 jph2 jph3 jph4 lmf1 lmf2 LOC100493446 LOC100493597 LOC101730472 LOC101730739 LOC101732649 LOC101732711 LOC105945363 LOC116407929 LOC116407959 LOC116409673 LOC116409817 LOC116411089 marchf6 mboat4
mia2 mia3 mogat1 mogat2 mogat2.2 mogat3 mogs myrf ncln nomo3 nus1 pigb pigg pign pigo pigv pigz pomk preb reep3 reep4 retreg1 retsat rft1 rnf121
rnf180 rrbp1 rtn3 rtn4 scap scd sec22b sec62 sel1l selenoi selenon sgpp1 slc33a1 slc35b1 slc35g1 slc37a1 slc37a3 soat1 soat2 srpra sting1 tm7sf2 tmco1 tmem170a tmem178a
tmx2 tram1 vapa vma21 wdr83os wfs1 xxylt1 yif1b zmpste24

Genes annotated directly: located in, ISS; IEA | is active in, IBA (7):
dgat2 abhd12 tmem39a rhbdf2 aup1 selenok selenot

Genes annotated directly: is active in, IBA (92):
- dpy19l3 (dpy-19 like C-mannosyltransferase 3)
- hsd17b2 (hydroxysteroid (17-beta) dehydrogenase 2)
- msmo1 (methylsterol monooxygenase 1)
- gdpd1 (glycerophosphodiester phosphodiesterase domain containing 1)
- tex261 (testis expressed 261)
- chpt1 (choline phosphotransferase 1)
- cplx3 (complexin 3)
- tmem41b (transmembrane protein 41B)
- cyb561d1 (cytochrome b561 family member D1)
- dpy19l1 (dpy-19 like C-mannosyltransferase 1)
- ghitm (growth hormone inducible transmembrane protein)
- MGC115163 (hypothetical protein MGC115163)
- faim2 (Fas apoptotic inhibitory molecule 2)
- cpt1al (carnitine palmitoyltransferase 1A (liver) like)
- cyb561d2 (cytochrome b561 family member D2)
- grina (glutamate ionotropic receptor NMDA type subunit associated protein 1)
- sc5d (sterol-C5-desaturase)
- lman2 (lectin, mannose-binding 2)
- ier3ip1 (immediate early response 3 interacting protein 1)
- ufl1 (UFM1-specific ligase 1)
- LOC100497425 (cholesterol 25-hydroxylase-like protein 1, member 2)
- myrfl (myelin regulatory factor like)
- samd8 (sterile alpha motif domain containing 8)
- rdh5 (retinol dehydrogenase 5)
- lman1 (lectin, mannose binding 1)
- tmem94 (transmembrane protein 94)
- gdpd3 (glycerophosphodiester phosphodiesterase domain containing 3)
- herpud1 (homocysteine inducible ER protein with ubiquitin like domain 1)
- sgms1 (sphingomyelin synthase 1)
- erp44
- LOC100487148 (extended synaptotagmin-1)
- clcn5 (chloride channel, voltage-sensitive 5)
- slc39a13 (solute carrier family 39 (zinc transporter), member 13)
- dpy19l4 (dpy-19-like 4)
- fmn1 (formin 1)
- vti1b (vesicle transport through interaction with t-SNAREs 1B)
- clcn4 (chloride channel, voltage-sensitive 4)
- slc27a3 (solute carrier family 27 member 3)
- LOC101735206 (uncharacterized LOC101735206)
- cnih4 (cornichon family member 4)
- lpin2 (lipin 2)
- slc35b4 (solute carrier family 35 (UDP-xylose/UDP-N-acetylglucosamine transporter), member B4)
- kdsr (3-ketodihydrosphingosine reductase)
- dpm1 (dolichyl-phosphate mannosyltransferase polypeptide 1, catalytic subunit)
- LOC100497262 (cholesterol 25-hydroxylase-like protein 1, member 1)
- dhrs9 (dehydrogenase/reductase (SDR family) member 9)
- sgms2 (sphingomyelin synthase 2)
- LOC100145789
- faxdc2 (fatty acid hydroxylase domain containing 2)
- clcn3 (chloride channel, voltage-sensitive 3)
- LOC100487926 (uncharacterized LOC100487926)
- dnajc25 (DnaJ heat shock protein family (Hsp40) member C25)
- reep2 (receptor accessory protein 2)
- slc35b2 (solute carrier family 35 member B2)
- tmem213 (transmembrane protein 213)
- slc39a7 (solute carrier family 39 member 7)
- slc27a4 (solute carrier family 27 member 4)
- LOC116411584 (TBC1 domain family member 20-like)
- dcstamp (dendrocyte expressed seven transmembrane protein)
- calr (calreticulin)
- irag2 (inositol 1,4,5-triphosphate receptor associated 2)
- reep1 (receptor accessory protein 1)
- slc37a4 (solute carrier family 37 member 4)
- bnip3 (BCL2/adenovirus E1B 19kDa interacting protein 3)
- tmbim1 (transmembrane BAX inhibitor motif containing 1)
- tmtc2 (transmembrane and tetratricopeptide repeat containing 2)
- ch25h (cholesterol 25-hydroxylase)
- calr3 (calreticulin 3)
- tapt1 (transmembrane anterior posterior transformation 1)
- fmn2 (formin 2)
- slc27a2 (solute carrier family 27 (fatty acid transporter), member 2)
- abhd12b (abhydrolase domain containing 12B)
- slc51a (solute carrier family 51 member A)
- acer3 (alkaline ceramidase 3)
- tram2 (translocation associated membrane protein 2)
- lman2l (lectin, mannose-binding 2-like)
- LOC116407976 (extended synaptotagmin-1-like)
- clcc1 (chloride channel CLIC-like 1)
- tmbim4 (transmembrane BAX inhibitor motif containing 4)
- cds2 (CDP-diacylglycerol synthase 2)
- tmem258 (transmembrane protein 258)
- tex264 (testis expressed 264)
- tm6sf2 (transmembrane 6 superfamily member 2)
- tbc1d20 (TBC1 domain family member 20)
- svip (small VCP/p97-interacting protein)
- xk (X-linked Kx blood group antigen, Kell and VPS13A binding protein)
- lrit1 (leucine-rich repeat, immunoglobulin-like and transmembrane domains 1)
- vti1a (vesicle transport through interaction with t-SNAREs 1A)
- sgpp2 (sphingosine-1-phosphate phosphatase 2)
- slc27a6 (solute carrier family 27 member 6)
- cds1 (CDP-diacylglycerol synthase 1)
- tmbim6 (transmembrane BAX inhibitor motif containing 6)

Further genes annotated to more specific terms (40):
afg2b, aqp8, arl6ip1, casq1, ccdc47, emc8, emc9, fkbp1a, fkbp1b, LOC100488176, LOC100488328, LOC100497037, LOC100497193, maco1, ostc, pi4kb, pigc, pigh, pigk, pigt, plod1, rnf125, ryr1, ryr3, slc30a7,
sppl2a, sppl2b, sppl3, srl, suco, tapbpl, tmem111, tmem38a, tmem97, traf2, trdn, ttyh1, ufd1, ugt3a2, vcp

GO term: endoplasmic reticulum membrane
The lipid bilayer surrounding the endoplasmic reticulum.
Identifier: GO:0005789
Synonyms: ER membrane
Parent terms: is a organelle membrane; part of nuclear outer membrane-endoplasmic reticulum membrane network; part of endoplasmic reticulum subcompartment
Child terms with annotated genes: glycosylphosphatidylinositol-N-acetylglucosaminyltransferase (GPI-GnT) complex (3); signal peptidase complex (5); oligosaccharyltransferase complex (10); rough endoplasmic reticulum membrane (11); smooth endoplasmic reticulum membrane (2); SREBP-SCAP-Insig complex (2); sarcoplasmic reticulum membrane (17); VCP-NPL4-UFD1 AAA ATPase complex (4); Derlin-1-VIMP complex (1); Derlin-1 retrotranslocation complex (2); extrinsic component of endoplasmic reticulum membrane (1); GPI-anchor transamidase complex (5); MHC class I peptide loading complex (3); UDP-N-acetylglucosamine transferase complex (6); EMC complex (11); lumenal side of endoplasmic reticulum membrane (4); cytoplasmic side of endoplasmic reticulum membrane (5); endoplasmic reticulum tubular network membrane (3); perinuclear endoplasmic reticulum membrane (2); IRE1-TRAF2-ASK1 complex (3)
